Organism: Xenopus laevis
Source: Gene Ontology annotations
Aspect: biological process
Evidence codes: IMP mutant phenotype

Genes annotated directly (2):
- lhx1.L (LIM homeobox 1 L homeolog): acts upstream of or within, IMP PMID:11291848
- qki.S (QKI, KH domain containing, RNA binding S homeolog): acts upstream of or within, IMP PMID:9303534

Further genes annotated to more specific terms (3):
- not.L
- not.S
- otx2.S (orthodenticle homeobox 2 S homeolog)

GO term: notochord development
The process whose specific outcome is the progression of the notochord over time, from its formation to the mature structure. The notochord is a mesoderm-derived structure located ventral of the developing nerve cord. In vertebrates, the notochord serves as a core around which other mesodermal cells form the vertebrae. In the most primitive chordates, which lack vertebrae, the notochord persists as a substitute for a vertebral column.
Identifier: GO:0030903
Parent terms: is a embryonic organ development
Child terms with annotated genes: notochord morphogenesis (4); notochord cell differentiation (1)
